Organism: Rattus norvegicus
Source: miEAA, GO Annotations indirect mature

microRNAs (11):
- rno-miR-133a-5p
- rno-miR-146a-5p
- rno-miR-181c-5p
- rno-miR-199a-5p
- rno-miR-200a-3p
- rno-miR-203a-3p
- rno-miR-21-5p
- rno-miR-27a-3p
- rno-miR-29a-3p
- rno-miR-351-3p
- rno-miR-9a-5p

microRNA set: I-kappaB kinase/NF-kappaB signaling (GO:0007249)
